Organism: Caenorhabditis elegans
Source: Gene Ontology annotations
Aspect: molecular function
Evidence codes: IBA biological aspect of ancestor

Genes annotated directly: enables, IBA (7):
- mpst-5
- mpst-3
- mpst-7 (Rhodanese domain-containing protein)
- mpst-4
- mpst-1
- mpst-2 (Rhodanese domain-containing protein)
- mpst-6

GO term: 3-mercaptopyruvate sulfurtransferase activity
Catalysis of the reaction: 2-oxo-3-sulfanylpropanoate + [thioredoxin]-dithiol = [thioredoxin]-disulfide + hydrogen sulfide + pyruvate + H+. Note that 2-oxo-3-sulfanylpropanoate is also known as 3-mercaptopyruvate.
Identifier: GO:0016784
Synonyms: 3-mercaptopyruvate sulphurtransferase activity; mercaptopyruvate sulfurtransferase activity
Parent terms: is a sulfurtransferase activity
